Organism: Caenorhabditis elegans
Source: WormEnrichr library Coexpression Predicted GO Molecular Function 2018
Set type: genes predicted for the term from their co-expression with genes already linked to it

Genes (129):
soc-2, C18B2.5, nhx-2, mct-3, apy-1, cpz-2, AC3.5, F13D11.4, inx-13, ctl-1, klo-1, pyp-1, tdo-2, rhr-1, qdpr-1, adk-1, acl-7, Y70G10A.3, mrp-1, pan-1, alh-3, bcat-1, ZK550.6, trak-1, got-1.2,
inx-16, pept-3, vha-4, gpa-12, Y32F6A.4, hgo-1, haf-9, glt-1, pcp-1, Y105C5A.24, tba-4, exc-15, Y39G8B.1, dpyd-1, ugt-58, pmt-1, nhx-3, bca-1, sma-10, pcp-4, cept-1, timm-23, kmo-1, cdf-2, F09E5.3,
C38H2.2, ipgm-1, aldo-1, gly-8, ads-1, dhcr-24, hpd-1, egl-44, asb-2, inx-15, anmt-3, gcp-2.1, cpna-1, sgk-1, C26B9.5, ges-1, vha-16, dhs-21, alh-12, alh-5, alh-1, T20B3.1, zipt-2.2, hyl-2, gta-1,
inx-12, ppm-2, gcst-1, bar-1, gba-1, gst-42, cyc-2.1, upb-1, haao-1, C04E12.4, nkb-3, ctl-2, R07E3.1, F56F10.1, best-14, ctsa-3.1, asg-2, tps-1, daf-22, vha-1, F35F10.1, acox-1.4, C05C8.7, sdha-1, zmp-3,
nhx-8, pcp-3, fard-1, C14H10.3, dcar-1, zipt-2.1, gob-1, kcc-2, nhl-1, mpk-2, B0303.11, K02F3.2, vha-6, gsnl-1, haf-4, ace-2, spl-1, gst-36, ceeh-1, anmt-2, zipt-13, oatr-1, slc-25A37, eppl-1, R09F10.1,
cah-4, csq-1, pbo-4, hmit-1.3

Set: oxidoreductase activity, acting on the CH-NH group of donors, NAD or NADP as acceptor (GO:0016646)
